complex cortical dysplasia with other brain malformations 14A
Rattus norvegicus, Rat Genome Database disease ontology annotations

A complex cortical dysplasia with other brain malformations that is characterized by a global developmental delay with impaired intellectual development, motor delay, poor speech development, and early-onset seizures, often focal or atypical absence and that has material basis in homozygous mutation in the ADGRG1 gene on chromosome 16q21.

Identifier: DOID:0080922
Synonyms: BFPP; bilateral frontoparietal polymicrogyria; CDCBM14A; cerebellar ataxia with neuronal migration defect; complex cortical dysplasia with other brain malformations 14A, (bilateral frontoparietal)
Parent terms: is a autosomal recessive disease; is a polymicrogyria; is a complex cortical dysplasia with other brain malformations
Evidence codes: ISO sequence orthology

Genes annotated directly (2):
- Adgrg1 (adhesion G protein-coupled receptor G1): ISO from CTD; ISO from OMIM; ISO from ClinVar PMID:15044805
- Dennd5a (DENN domain containing 5A): ISO from ClinVar PMID:25741868
